GO term: regulation of astrocyte chemotaxis
Species: Rattus norvegicus
Database: Gene Ontology annotations
Description: Any process that modulates the frequency, rate or extent of astrocyte chemotaxis.
Identifier: GO:2000458
Parent terms: is a regulation of chemotaxis; is a regulation of glial cell migration
Regulates: regulates astrocyte chemotaxis
Child terms with annotated genes: positive regulation of astrocyte chemotaxis (1)
Aspect: biological process
Evidence codes: ISO sequence orthology; ISS sequence or structural similarity

Genes annotated directly (1):
- Gpr183 (G protein-coupled receptor 183): involved in, ISS; ISO

Further genes annotated to more specific terms (1):
- Ccr2 (C-C motif chemokine receptor 2)
